MEF2A
Homo sapiens, Harmonizome dataset ENCODE Transcription Factor Targets

myocyte enhancer factor 2A. The protein encoded by this gene is a DNA-binding transcription factor that activates many muscle-specific, growth factor-induced, and stress-induced genes. The encoded protein can act as a homodimer or as a heterodimer and is involved in several cellular processes, including muscle development, neuronal differentiation, cell growth control, and apoptosis. Defects in this gene could be a cause of autosomal dominant coronary artery disease 1 with myocardial infarction (ADCAD1). Several transcript variants encoding different isoforms have been found for this gene.[provided by RefSeq, Jan 2010] (NCBI Entrez Gene Database, 4205)

Link: http://www.ncbi.nlm.nih.gov/gene/4205
Set type: transcription factor
Association: target gene-transcription factor associations by binding of transcription factor near transcription start site of gene
Measurement: transcription factor DNA-binding by ChIP-seq

Genes (2987):
AAAS, AAK1, AAMDC, AARS1, AARS2, ABCB4, ABCD2, ABHD3, ACADM, ACADSB, ACKR3, ACOT13, ACSF3, ACSL1, ACTB, ACTG1, ACTR1B, ACTR2, ACTR3, ACTR6, ACY3, ADAM17, ADAM22, ADAM28, ADAM8,
ADAMTS14, ADAMTSL5, ADAP1, ADARB1, ADAT2, ADAT3, ADCK5, ADD1, ADGRD1, ADGRG5, ADH5, ADK, ADNP, ADPRH, AEBP2, AFF3, AFTPH, AGA, AGBL5, AGFG1, AGO3, AGPAT4, AGPAT5, AHDC1, AHSA2P,
AICDA, AIM2, AKAP1, AKAP11, AKAP13, AKIRIN2, AKR1B1, AKR1B15, ALCAM, ALDH6A1, ALG10, ALG10B, ALKBH2, ALKBH8, AMD1, AMDHD2, AMOTL2, AMZ2P1, ANAPC13, ANAPC16, ANAPC4, ANAPC5, ANGPTL6, ANKMY2, ANKRD1,
ANKRD11, ANKRD13A, ANKRD13C, ANKRD13C-DT, ANKRD13D, ANKRD17, ANKRD30BL, ANKRD33B, ANKRD34A, ANKRD40, ANKRD50, ANO5, ANO6, ANP32B, ANP32E, ANXA2R, ANXA6, AP1G1, AP1S3, AP2B1, AP2S1, AP3B1, AP3M1, AP3S2, AP4B1,
AP4E1, AP5S1, APAF1, APBB1IP, APBB2, APEX1, APOBEC3B, APOLD1, APOM, AQP3, AQR, ARAP2, ARB2BP, ARF4, ARFGEF1, ARFRP1, ARHGAP10, ARHGAP15, ARHGAP17, ARHGAP30, ARHGAP42, ARHGEF12, ARHGEF2, ARID1A, ARID2,
ARID3A, ARID3B, ARID4B, ARID5A, ARID5B, ARIH2, ARIH2OS, ARK2N, ARL14EP, ARL15, ARL4A, ARL5A, ARL5B, ARL6IP5, ARL8B, ARMC1, ARMCX6, ARMH3, ARPC2, ARPC3, ARPC5L, ARPP19, ARRDC3, ARSB, ART1,
ART3, ART5, ARV1, ASAP1, ASB15, ASB16, ASB16-AS1, ASB2, ASB3, ASB5, ASCC1, ASF1A, ASTL, ASXL1, ATAD2, ATAD2B, ATE1, ATF2, ATF3, ATF6, ATF7IP, ATG101, ATG16L1, ATL2, ATP1A1,
ATP1A1-AS1, ATP2A2, ATP2C1, ATP5F1D, ATP5F1E, ATP5MC3, ATP5PF, ATP6V0A1, ATP6V0CP3, ATP6V0D1, ATP8A1, ATP8B2, ATR, ATRIP, ATRX, ATXN1, ATXN1L, ATXN2L, AUP1, AURKAIP1, AVPI1, AZI2, AZIN1, B2M, B3GALT4,
B3GLCT, B4GALT6, BABAM1, BACC1, BAD, BAG2, BAIAP2L1, BANF2, BANK1, BARD1, BATF, BAX, BAZ1A, BAZ1B, BCAS1, BCAS3, BCAS4, BCAT1, BCL2, BCL2A1, BCL7B, BCL7C, BCL9L, BDKRB1, BEND6,
BHLHE40, BICD1, BIRC2, BIRC3, BIRC6, BKGD, BLK, BLMH, BLNK, BLOC1S5, BLOC1S5-TXNDC5, BLTP3A, BMF, BMP2K, BMP7, BMPR1A, BMS1, BNC2, BNIP5, BOLA3, BOLA3-DT, BORCS5, BORCS8, BORCS8-MEF2B, BPNT1,
BPTF, BRD3, BRF2, BRI3BP, BRIP1, BRPF3, BRWD1, BRWD1-AS1, BTBD1, BTF3L4, BTG1, BTG2, BTLA, BTRC, BYSL, BZW2, C10orf71, C10orf88, C11orf24, C11orf68, C12orf57, C19orf48P, C1orf159, C1orf185, C1orf54,
C21orf91, C2CD2L, C2CD3, C2CD5, C2orf76, C2orf81, C3AR1, C5orf15, C5orf22, C5orf24, C5orf34, C6orf52, C8G, C9orf43, CA11, CA13, CAAP1, CAB39, CACTIN-AS1, CAGE1, CALHM5, CALM1, CALM2, CAMK2D, CAMLG,
CAMTA1, CAND2, CAP1, CAPRIN1, CAPRIN2, CAPS2, CAPZA1, CARD8, CARD8-AS1, CARHSP1, CARINH, CASK, CASP3, CASP6, CAV1, CBX3, CBY2, CCAR2, CCDC107, CCDC124, CCDC141, CCDC142, CCDC144BP, CCDC150, CCDC198,
CCDC28A, CCDC39, CCDC47, CCDC57, CCDC59, CCDC6, CCDC63, CCDC71L, CCDC74A, CCDC85B, CCDC88A, CCDC88C, CCL15, CCL3, CCL4, CCL5, CCM2, CCN1, CCN2, CCNB1IP1, CCNC, CCND1, CCNI, CCNL1, CCNT1,
CCNT2, CCR1, CCR4, CCR6, CCR7, CCR9, CCSER1, CCT4, CCT8, CD101, CD164, CD180, CD200R1, CD22, CD27, CD274, CD28, CD2BP2, CD300A, CD38, CD40, CD48, CD52, CD53, CD5L,
CD68, CD69, CD70, CD74, CD79A, CD80, CD86, CDC123, CDC37, CDC37L1, CDC42SE2, CDC73, CDCA5, CDH17, CDIPT, CDK12, CDK13, CDK14, CDK17, CDK19, CDK2AP1, CDK5RAP1, CDK9, CDKAL1, CDV3,
CELA3A, CELF1, CEMIP, CENPN, CENPU, CEP135, CEP57, CEP63, CEP85L, CEP95, CERT1, CFAP20, CFAP418, CFAP57, CFL1, CFLAR, CHAF1A, CHAMP1, CHD1L, CHD2, CHD3, CHIC2, CHMP2A, CHRAC1, CHRNA6,
CHRNB4, CIAO1, CIB2, CIITA, CILP, CINP, CIPC, CKAP2, CKB, CLASP1, CLASRP, CLDN12, CLDND1, CLEC17A, CLEC2A, CLEC2B, CLEC2D, CLEC7A, CLECL1, CLIC4, CLINT1, CLTB, CLTC, CLUH, CMAHP,
CMC2, CMPK1, CMTM6, CMTR1, CNBP, CNOT10, CNOT8, CNOT9, CNPY3, COA6, COASY, COG4, COG8, COIL, COL19A1, COL1A1, COL9A2, COMMD2, COMMD3, COMMD3-BMI1, COMMD4, COMMD9, COP1, COPS2, COPS4,
COPS7B, COQ4, CORO1A, CORO1C, COTL1, COX14, COX16, COX18, COX20, COX7A2, COXFA4, CPA4, CPAP, CPEB4, CPLX2, CPNE3, CPNE8, CPPED1, CPSF1, CPSF4, CPT1B, CPZ, CRADD, CRBN, CREB1,
CREB3, CREB3L4, CREM, CRK, CRLF2, CRTAP, CRTC2, CS, CSAD, CSDE1, CSK, CSKMT, CSRNP2, CSRP3, CSTF3, CSTPP1, CTBP1, CTBP1-DT, CTC1, CTDSP1, CTNNAL1, CTNNB1, CTNNBL1, CTR9, CTSA,
CTSC, CTSS, CTSZ, CTTN, CTTNBP2NL, CTU1, CUEDC1, CUEDC2, CWF19L1, CXCR3, CXCR4, CXXC1, CXXC4, CYB5B, CYBA, CYBRD1, CYCS, CYP1B1, CYP20A1, CYP24A1, CYP4V2, CYREN, CYS1, CYSLTR1, CYTH1,
CYTIP, DAB2, DACT3, DAG1, DALRD3, DAPK2, DAPK3, DAZAP1, DAZL, DBF4, DBI, DBIL5P, DBP, DCAF10, DCAF13, DCAF17, DCAF5, DCAF6, DCDC1, DCK, DCLK2, DCLRE1B, DCLRE1C, DCP1A, DCPH1,
DDAH1, DDHD1, DDIT3, DDIT4, DDN, DDR2, DDX10, DDX18, DDX19A, DDX20, DDX42, DDX46, DDX5, DDX55, DDX59, DECR1, DEDD, DEF6, DEF8, DEGS1, DEK, DENND1B, DENND4A, DENND4B, DENND5A,
DENND5B, DENR, DEPP1, DET1, DGKA, DGKD, DHFR2, DHRS13, DHRS3, DHX15, DHX33, DHX8, DIAPH1, DIMT1, DIPK2A, DIRAS1, DLEU2, DLL4, DMAC2L, DMAP1, DMPK, DMTF1, DMXL1, DNAAF10, DNAAF19,
DNAAF2, DNAAF6, DNAJA1, DNAJA4, DNAJB12, DNAJB14, DNAJB2, DNAJB4, DNAJC1, DNAJC11, DNAJC14, DNAJC2, DNAJC24, DNAJC5, DNAJC6, DNAJC7, DNAJC9, DNAJC9-AS1, DNASE1L3, DNLZ, DNM2, DNMBP, DNTTIP2, DOCK10, DOCK11,
DOCK2, DOK2, DOP1A, DOT1L, DPH7, DPP9, DPY19L4, DR1, DRAM1, DRAP1, DRC8, DRG2, DROSHA, DSCR9, DSE, DSTYK, DTWD1, DUS1L, DUSP10, DUSP13B, DUSP16, DUSP2, DUSP22, DUSP26, DUSP28,
DUSP5, DUSP6, DUSP8, DXO, DYNLT2, DYRK1A, DYRK1B, DZIP1L, EARS2, EBI3, EBNA1BP2, ECD, ECHDC2, ECPAS, EDC4, EEA1, EEF1A1, EEFSEC, EEIG2, EFTUD2, EGFEM1P, EGLN2, EGOT, EGR1, EGR2,
EHBP1L1, EHD1, EHD4, EI24, EIF1, EIF1B, EIF2A, EIF2B1, EIF2B4, EIF2D, EIF2S3, EIF3E, EIF3F, EIF4A2, EIF4E, EIF4EBP1, EIF4ENIF1, EIF4G1, EIF4G2, EIF5B, ELF1, ELK3, ELK4, ELL2, ELL3,
ELMO1, ELMO2, ELOC, ELOVL6, ELP3, EMC3, EMG1, EML3, ENDOU, ENKUR, ENO3, ENTPD1, EP300, EP400, EPB41L2, EPB41L4B, EPC1, EPC2, EPCIP-AS1, EPHB2, EPM2A, EPN1, EPRS1, EPS15, ERCC1,
ERCC5, ERCC6L2, ERCC6L2-AS1, ERLEC1, ERLIN2, ERMARD, ERP29, ERRFI1, ESAM, ESR1, ESYT2, ETV1, ETV6, EVC, EVI2B, EVI5, EVL, EXD3, EXOC3L4, EXOSC9, EZH1, EZH2, EZR, FAABTP, FABP5P3,
FAF1, FAM135A, FAM149B1, FAM184A, FAM216A, FAM227B, FAM3C, FAM53C, FAM76B, FAM8A1, FAP, FBXL17, FBXL22, FBXL4, FBXL9P, FBXO10, FBXO22, FBXO36, FBXO38, FBXO4, FBXO45, FBXW2, FBXW5, FBXW7, FCER2,
FCHSD2, FCMR, FCRLA, FEM1B, FGD2, FGD6, FGF1, FGF2, FGR, FH, FHL2, FIBP, FIZ1, FKBP15, FKBP2, FKBP8, FLI1, FLII, FLJ13224, FLJ42351, FLNC, FLOT2, FMC1, FMNL3, FMO4,
FN1, FNBP4, FNDC11, FNDC3B, FNTA, FOS, FOSB, FOXD1, FOXJ3, FOXN2, FOXN3, FOXO3, FPGT, FPGT-TNNI3K, FRA10AC1, FRG1, FRG1BP, FRS3, FSD2, FUBP1, FUOM, FUT2BP, FUT8, FXN, G6PC3,
GABARAPL1, GABARAPL2, GABPA, GADD45A, GADD45B, GADD45GIP1, GALC, GALE, GALK2, GALM, GAN, GANC, GARS1, GART, GAS1, GAS5, GAS6, GATAD1, GATAD2B, GATC, GBA1, GBE1, GBP4, GBP6, GCH1,
GCNT1, GCSAM, GDF15, GEMIN4, GEMIN7, GEMIN8, GFI1, GFPT1, GGA1, GGACT, GGNBP2, GGPS1, GIN1, GINM1, GIPC3, GIT2, GJA3, GLCCI1, GLIPR1L2, GLS, GLT8D1, GMEB2, GMPR, GNA13, GNB1,
GNPTG, GORAB, GORASP1, GORASP2, GP1BB, GP6, GPBP1, GPCPD1, GPN3, GPR132, GPR137, GPR15LG, GPR160, GPR171, GPR18, GPR19, GPR33, GPR55, GPR63, GPR82, GPR84, GPX1, GPX4, GPX7, GRAMD1C,
GRAP2, GRINA, GRK2, GRK4, GRPEL2, GSK3B, GSR, GSTA4, GSTCD, GTF2A1, GTF2H2C, GTF2H2C_2, GTF2H3, GTF3C3, GTF3C6, GTPBP2, GYPC, GYPE, H1-2, H1-3, H1-4, H1-5, H2AC11, H2AC12, H2AC13,
H2AC14, H2AC15, H2AC17, H2AC20, H2AC21, H2AC4, H2AC6, H2AC7, H2AC8, H2AZ2, H2BC10, H2BC11, H2BC12, H2BC13, H2BC14, H2BC15, H2BC17, H2BC21, H2BC3, H2BC4, H2BC5, H2BC7, H2BC8, H3-3B, H3C1,
H3C10, H3C12, H3C2, H3C3, H3C4, H3C6, H3C8, H4C1, H4C16, H4C2, H4C3, H4C4, H4C5, H4C6, H4C9, HACD3, HAPLN2, HARS1, HARS2, HAUS2, HAUS8, HAVCR2, HAX1, HBD, HBS1L,
HCFC1R1, HCG11, HCST, HDAC5, HDAC9, HDDC3, HEATR5A, HEBP2, HECTD1, HECTD3, HELQ, HERC1, HES1, HEXA, HEXA-AS1, HEXIM1, HGSNAT, HIF1A, HIF1A-AS2, HIGD2A, HIKESHI, HINT3, HIRA, HIRIP3, HIVEP1,
HIVEP2, HJV, HLA-DQA1, HLX, HMGA1, HMGB1, HMGCL, HMGN4, HMGXB3, HMSD, HNRNPA1L2, HNRNPA2B1, HNRNPA3, HNRNPD, HNRNPH3, HNRNPK, HNRNPL, HNRNPU, HNRNPUL1, HOMER1, HOOK2, HORMAD2, HOXB4, HOXB5, HRH1,
HSBP1L1, HSDL2, HSH2D, HSP90AB1, HSP90B1, HSPA8, HSPB1, HSPB3, HSPB6, HSPBAP1, HSPD1, HSPE1, HSPE1-MOB4, HSPH1, HTRA2, HUS1, HUS1B, ICAM1, ID3, IDH2, IDO1, IER2, IER3, IER5, IER5L,
IFIH1, IFIT1, IFITM1, IFNAR2, IFT46, IFT88, IGF1, IGF2BP3, IGFLR1, IGHMBP2, IKBIP, IKBKB, IKZF2, IKZF3, IKZF5, IL10RA, IL12A, IL17A, IL21R, IL22RA2, IL23R, IL24, IL2RB, IL3RA, IL40,
IL5RA, IL6ST, IL7R, ILF3, ILK, ING2, ING4, INKA2, INO80B, INO80B-WBP1, INO80C, INO80E, INPPL1, INSR, INTS1, INTS12, INTS14, INTS15, INTS4, INTS6, IPCEF1, IPO4, IQGAP2, IQSEC1, IRAG2,
IRF2, IRF2BP2, IRF2BPL, ISG15, ISG20, IST1, ISY1, ISY1-RAB43, ITFG2, ITGA4, ITGAL, ITGAV, ITGB1, ITGB2, ITGB7, ITGB8, ITPK1-AS1, ITPKB, ITPR1, ITPRID2, ITSN2, IVL, IVNS1ABP, IZUMO4, JADE1,
JAK3, JAM2, JCHAIN, JMJD1C, JOSD1, JPX, JUN, JUNB, JUND, KANSL1L, KANSL3, KAT6A, KAT6B, KAT7, KBTBD4, KBTBD6, KBTBD8, KCNA6, KCNC3, KCNK2, KCNMB2, KCNN1, KCNQ5, KCTD20, KCTD5,
KDM1A, KDM1B, KDM2A, KDM3B, KDM7A, KEAP1, KIAA0232, KIAA0319L, KIAA0586, KIAA0753, KIAA1143, KIF11, KIF13A, KIF15, KIF9, KLF10, KLF11, KLF13, KLF2, KLF6, KLF7, KLHDC10, KLHDC2, KLHDC8B, KLHL12,
KLHL15, KLHL17, KLHL18, KLHL24, KLHL30, KLHL40, KLHL5, KLHL6, KLKP1, KLLN, KLRF1, KMO, KMT2C, KMT2D, KMT2E, KMT5B, KNTC1, KPNB1, KRAS, KRR1, KRTAP21-3, KRTAP22-2, KSR1, KTI12, KYNU,
L2HGDH, L3MBTL2, LAMP1, LAMP3, LAMTOR2, LAPTM5, LARP7, LASP1, LAT2, LCE3E, LCMT1, LCOR, LCP1, LEPR, LEPROT, LGALS17A, LHX3, LIG3, LILRB1, LILRB4, LIMD1, LIN52, LIN54, LINC00161, LINC00265,
LINC00273, LINC00309, LINC00324, LINC00336, LINC00339, LINC00426, LINC00467, LINC01465, LINC01816, LINC01963, LINC02389, LINC02875, LINC02909, LINC02913, LIPT1, LITAF, LLPH, LMAN2L, LMNB1, LMO2, LMO7, LNP1, LNPEP, LNX1, LOC100128573,
LOC100128682, LOC100129046, LOC100129361, LOC100130992, LOC100131289, LOC100131496, LOC100131564, LOC100131655, LOC100131691, LOC100132352, LOC100132356, LOC100132891, LOC100270746, LOC100287036, LOC100288842, LOC100288846, LOC100289361, LOC100499194, LOC100499489, LOC100505782, LOC100506083, LOC100507053, LOC100507217, LOC100507346, LOC100507462,
LOC100507557, LOC100507600, LOC145783, LOC148696, LOC152225, LOC153684, LOC157273, LOC283710, LOC284648, LOC285626, LOC286190, LOC286359, LOC286367, LOC374443, LOC389247, LOC400958, LOC440028, LOC440173, LOC440600, LOC63930, LOC642236, LOC643770, LOC644656, LOC644961, LOC645513,
LOC646999, LOC647323, LOC648987, LOC652276, LOC728175, LOH12CR2, LONP1, LPXN, LRBA, LRR1, LRRC14B, LRRC37A3, LRRC43, LRRC46, LRRC57, LRRFIP2, LRRIQ3, LRRK2, LRRN3, LSG1, LSM14B, LSM3, LSMEM1, LSP1, LSR,
LTN1, LUC7L2, LUZP6, LY6K, LY86, LY9, LY96, LYN, LYPD1, LYPLA2, LYPLAL1, LYRM7, LYSMD1, LYST, LZTS2, M6PR, MAD2L1BP, MAF1, MAFA, MAK, MALAT1, MAML2, MAMSTR, MAN2A2, MAN2C1,
MANBAL, MANEA, MAP1LC3B2, MAP2K5, MAP3K10, MAP3K20, MAP3K5, MAP3K7, MAPK1, MAPK1IP1L, MARCHF4, MARCHF6, MARCHF7, MARCHF8, MARCKS, MARF1, MAST3, MATR3, MAZ, MBD2, MBD5, MBNL1, MCEE, MCL1, MCMBP,
MCOLN2, MCUB, MDC1, MDH1, MDH2, MDM2, MDM4, MDN1, MDS2, MED18, MED20, MED22, MED23, MED4, MED6, MEF2A, MEF2D, MEIG1, MELTF-AS1, MEMO1, MEPCE, METAP1, METTL21A, METTL25, METTL26,
METTL5, METTL8, METTL9, MFGE8, MFN1, MFSD11, MFSD2A, MFSD2B, MGAT3, MGAT4B, MGAT5, MGME1, MIA-RAB4B, MIA2, MICAL1, MIDN, MIEF2, MIPEP, MIR1181, MIR1204, MIR1205, MIR1207, MIR1245A, MIR1245B, MIR128-1,
MIR1281, MIR1284, MIR1286, MIR1343, MIR142, MIR148A, MIR148B, MIR153-1, MIR1538, MIR155, MIR155HG, MIR17, MIR17HG, MIR186, MIR18A, MIR191, MIR19A, MIR19B1, MIR20A, MIR21, MIR2861, MIR3141, MIR3143, MIR3150A, MIR3150B,
MIR3175, MIR3188, MIR3189, MIR3190, MIR3191, MIR3200, MIR320C2, MIR339, MIR3613, MIR3648-1, MIR3652, MIR3656, MIR365A, MIR3662, MIR3668, MIR3684, MIR3687-1, MIR3945, MIR3960, MIR3975, MIR425, MIR4280, MIR4285, MIR4434, MIR4437,
MIR4439, MIR4453, MIR4453HG, MIR4458, MIR4462, MIR4492, MIR4493, MIR4505, MIR4513, MIR4515, MIR4519, MIR4521, MIR4522, MIR4526, MIR4638, MIR4651, MIR4657, MIR4659A, MIR4659B, MIR4674, MIR4687, MIR4708, MIR4729, MIR4734, MIR4736,
MIR4738, MIR4756, MIR4766, MIR4774, MIR484, MIR548AD, MIR548C, MIR548H2, MIR548Z, MIR567, MIR583, MIR612, MIR615, MIR620, MIR628, MIR636, MIR638, MIR648, MIR663A, MIR663B, MIR7-3, MIR7-3HG, MIR760, MIR762, MIR766,
MIR92A1, MIR92B, MIR933, MIRLET7I, MKKS, MKLN1, MKNK2, MKRN2, MLEC, MLLT3, MMAA, MMP11, MNDA, MOB1A, MOB1B, MOB3A, MORC3, MPC2, MPDU1, MPHOSPH10, MPHOSPH9, MPP4, MPRIP, MRAS, MROH8,
MRPL1, MRPL10, MRPL15, MRPL17, MRPL21, MRPL24, MRPL3, MRPL38, MRPL39, MRPL40, MRPL44, MRPL53, MRPL58, MRPS14, MRPS17, MRPS18C, MRPS24, MRPS28, MRPS30, MRPS31, MS4A1, MS4A7, MSC, MSGN1, MT1E,
MTDH, MTERF4, MTF2, MTIF2, MTMR14, MTMR9, MTO1, MTPN, MTRF1L, MTRFR, MTRNR2L1, MUC1, MUC17, MUS81, MVB12A, MYB, MYBL1, MYBPHL, MYCBP2, MYH11, MYH15, MYH9, MYL12A, MYL3, MYLIP,
MYLK3, MYO18A, MYO18B, MYO19, MYO1G, MYO3B, MYO9B, MYOF, MYOZ2, NAB1, NAB2, NABP1, NACA, NACC1, NADK, NAMPT, NAP1L1, NAPA, NAPSA, NAPSB, NAT10, NATD1, NAV1, NBEAL2, NBN,
NCALD, NCAM1, NCBP1, NCBP2, NCBP3, NCDN, NCF2, NCF4, NCOA2, NCOA3, NCOA7, NCOR1, NCOR2, NCR2, NCRUPAR, NDE1, NDRG2, NDUFAF1, NDUFAF3, NDUFB7, NDUFS3, NDUFS7, NEAT1, NEDD9, NEK7,
NEK8, NEMP2, NEURL2, NEXN, NFAT5, NFE2L2, NFE2L3, NFIL3, NFKB1, NFKB2, NFKBIA, NFKBID, NFKBIZ, NFX1, NFYC, NIBAN1, NIBAN3, NID1, NIF3L1, NIN, NIP7, NIPA1, NIPA2, NIPBL, NKAPP1,
NKIRAS1, NKIRAS2, NKTR, NME1, NME1-NME2, NME2, NME6, NMUR1, NOAZFP, NOC2L, NOD2, NOL11, NOL7, NOLC1, NOM1, NOP10, NOP14, NOP14-AS1, NOP16, NOP58, NOTCH1, NOTCH2NLA, NOXA1, NPAS2, NPAS4,
NPLOC4, NR1D2, NR2C1, NR2F2, NR3C1, NR4A2, NR4A3, NRBP1, NRDC, NRF1, NRON, NRXN3, NSFL1C, NSG2, NSL1, NSMCE2, NSMCE3, NSUN2, NSUN3, NSUN4, NT5E, NTAN1, NUB1, NUCKS1, NUDT13,
NUDT5, NUF2, NUP153, NUP205, NUP54, NUP62CL, NUP88, NXF1, NXT1, NYX, ODR4, OFD1, OGT, OIP5-AS1, OPA1, OPN3, OR11H6, OR2F2, OR2L13, OR4D11, OR52A1, OR6K3, ORC1, ORC4, ORMDL3,
OSBPL11, OSGEP, OTUD3, OTULIN, OXA1L, OXR1, OXTR, P2RY12, P2RY8, PABPC4, PACS1, PAFAH2, PAK1IP1, PAM, PAN2, PANK3, PARD6B, PARP1, PARP15, PARP2, PATZ1, PAXBP1, PAXIP1, PBLD, PBX2,
PCBD2, PCBP1, PCBP1-AS1, PCBP2, PCED1B, PCGF2, PCGF5, PCIF1, PCM1, PCNP, PCOTH, PDCD1, PDCD1LG2, PDCL3, PDE4A, PDE8A, PDIA4, PDIA6, PDIK1L, PDLIM1, PDS5A, PDS5B, PEA15, PER1, PEX13,
PEX2, PEX3, PFAS, PFDN4, PGK1, PGLS, PHB2, PHF12, PHF21A, PHF24, PHLDA1, PHTF2, PIAS1, PICALM, PIGL, PIGU, PIGV, PIGW, PIK3CA, PIK3CD, PIK3CD-AS1, PIK3CG, PIK3IP1, PIK3R1, PIK3R2,
PIK3R6, PIKFYVE, PILRB, PIM2, PITHD1, PITPNA, PJA2, PJVK, PKIA, PKM, PKN2, PLA1A, PLA2G12A, PLA2G4C, PLAGL2, PLAU, PLCL2, PLD4, PLEC, PLEK, PLEKHA1, PLEKHA8P1, PLEKHB2, PLEKHG2, PLEKHG4,
PLEKHM3, PLGRKT, PLK3, PLPP6, PMAIP1, PMCH, PMS2P1, PMVK, PNO1, PNPLA4, PNRC1, PNRC2, POFUT1, POFUT3, POFUT4, POGK, POGZ, POLD4, POLDIP3, POLE, POLE3, POLG, POLG2, POLI, POLK,
POLQ, POLR1B, POLR2A, POLR2M, POLR3B, POLR3E, POLR3GL, POMP, POR, POU2AF1, POU2F1, PPA2, PPAN, PPAN-P2RY11, PPARD, PPBPP2, PPFIBP2, PPIH, PPIL1, PPIL3, PPM1F, PPME1, PPP1R15A, PPP1R16B, PPP1R1A,
PPP1R35, PPP1R3B, PPP1R3E, PPP1R8, PPP1R9B, PPP2R3B, PPP2R5E, PPP3CC, PPP3R1, PPP4R2, PPP4R3A, PPP4R3B, PPP6R1, PRDX1, PRECSIT, PRELID3A, PRH1-PRR4, PRICKLE4, PRIM2, PRIMPOL, PRKAB1, PRKAB2, PRKCE, PRKRA, PRMT1,
PRMT7, PRND, PRO0611, PROSER3, PRPF18, PRPF38A, PRPF40B, PRPSAP1, PRR14L, PRRC2C, PRRT2, PRSS27, PRTG, PRXL2B, PSAP, PSD4, PSIP1, PSMA6, PSMB3, PSMB8, PSMC2, PSMC3IP, PSMD11, PSMD3, PSMD6,
PSMD8, PTBP1, PTCD1, PTEN, PTGES2, PTGES3, PTH2, PTK2, PTMS, PTP4A1, PTP4A2, PTPN1, PTPN22, PTPN6, PTPRC, PTPRCAP, PTPRH, PUM3, PURB, PUS10, PVRIG, PVT1, PXK, PXMP2, PXT1,
PYGO2, PYM1, PYY2, QRICH1, QTMAN, RAB1A, RAB2B, RAB31, RAB33A, RAB3A, RAB3GAP1, RAB43, RAB4B, RAB4B-EGLN2, RAB5A, RAB5IF, RAB7A, RAB8A, RABEP2, RABGAP1L, RAC1, RAC2, RAD17, RAD23A, RAD23B,
RAD51AP2, RAD52, RAD54L, RAD9A, RAD9B, RAF1, RALGAPA1, RALGAPA2, RALY, RANBP1, RANBP9, RAP2B, RAPGEF6, RARA, RASA1, RASGRP3, RB1, RBBP5, RBM15, RBM17, RBM28, RBM39, RBM47, RBMS3, RBPJ,
RBSN, RCAN1, RCC1, RCC2, RCOR1, RCOR2, RCOR3, RCSD1, RDM1, REEP5, REL, RELA, REPS1, RESF1, REV1, REXO1, RFC2, RFFL, RFK, RFTN1, RFX1, RFX5, RFXANK, RGL2, RGS1,
RGS5, RHBDD1, RHEB, RHEX, RHOA, RHOB, RHOBTB3, RHOG, RHOH, RHOQ, RHOT1, RHOT2, RHPN2, RIC1, RIGI, RIIAD1, RILP, RIMS2, RINT1, RIOK1, RIPOR1, RMC1, RMI1, RMND1, RMND5B,
RMRP, RNASE6, RNF11, RNF146, RNF149, RNF168, RNF19A, RNF217, RNF44, RNU11, RNU12, RNU4ATAC, RO60, ROM1, RPAIN, RPF1, RPL10A, RPL11, RPL15, RPL17, RPL17-C18orf32, RPL18, RPL23, RPL24, RPL27,
RPL29, RPL3, RPL35, RPL35A, RPL37, RPL38, RPL41, RPL7A, RPLP0, RPLP1, RPLP2, RPN2, RPPH1, RPRD1B, RPS12, RPS14, RPS15A, RPS16, RPS17, RPS19, RPS2, RPS20, RPS25, RPS3A, RPS6,
RPS7, RPS8, RPSA, RRAGA, RRAS, RRM2B, RRP12, RRP8, RRS1, RSBN1, RSF1, RSKR, RTF2, RTN4, RTTN, RUNX1, RUNX1T1, RUNX3, RWDD3, S100A7A, S100PBP, S1PR1, SACM1L, SAGE1, SALL4,
SAMD10, SAMD4A, SAMD4B, SAMD8, SAR1B, SASS6, SAT1, SAV1, SBDS, SBK3, SBNO2, SCAF1, SCAMP1, SCAMP4, SCAND1, SCAND2P, SCARNA16, SCARNA2, SCARNA27, SCIMP, SCNM1, SCRIB, SDE2, SEC14L1, SEC22C,
SEC24A, SECISBP2, SEH1L, SELENOH, SELENOW, SELPLG, SEMA4B, SEMA6A, SEMA7A, SENP6, SEPT5-GP1BB, SEPTIN9, SERBP1, SERF2, SERP1, SERTAD2, SETBP1, SETD5, SF3A3, SF3B3, SF3B6, SFI1, SFPQ, SFT2D2, SFT2D3,
SGCA, SGO1, SGPP2, SH2B3, SH2D3C, SH3GL1, SH3RF1, SH3TC2, SHARPIN, SHC4, SHLD1, SHQ1, SIAH2, SIK2, SIRT1, SIRT5, SKAP2, SKIL, SLAIN2, SLAMF1, SLAMF7, SLAMF8, SLC12A2, SLC16A13, SLC17A5,
SLC1A4, SLC20A1, SLC20A2, SLC25A13, SLC25A15, SLC25A19, SLC25A21, SLC25A23, SLC25A30, SLC25A32, SLC25A37, SLC25A4, SLC25A40, SLC25A46, SLC25A53, SLC2A4, SLC2A5, SLC30A1, SLC31A1, SLC33A1, SLC33A2, SLC35B1, SLC35B2, SLC35F5, SLC35G2,
SLC38A1, SLC38A2, SLC39A1, SLC39A10, SLC39A13, SLC39A14, SLC39A3, SLC39A8, SLC3A2, SLC41A1, SLC41A3, SLC44A1, SLC45A3, SLC49A4, SLC4A1AP, SLC60A2, SLC6A16, SLC6A6, SLC75A1, SLC7A11, SLC7A6OS, SLC9A1, SLC9A8, SLC9A9, SLFN13,
SLTM, SLU7, SLX4IP, SMAP1, SMAP2, SMARCA4, SMARCC1, SMARCD1, SMARCD2, SMCO1, SMCO4, SMDT1, SMG5, SMG7, SMG7-AS1, SMG8, SMG9, SMIM14, SMIM29, SMIM8, SMPD1, SNAI3, SNAP25, SNAPC5, SNHG1,
SNHG11, SNHG12, SNHG15, SNHG20, SNHG29, SNHG3, SNHG32, SNHG4, SNHG6, SNHG7, SNHG8, SNHG9, SNORA16A, SNORA17A, SNORA17B, SNORA21, SNORA24, SNORA37, SNORA44, SNORA52, SNORA57, SNORA6, SNORA64, SNORA67, SNORA70,
SNORA71D, SNORA71E, SNORA78, SNORA80B, SNORA9, SNORD101, SNORD105, SNORD12B, SNORD12C, SNORD1A, SNORD1B, SNORD2, SNORD24, SNORD25, SNORD26, SNORD27, SNORD28, SNORD29, SNORD36B, SNORD43, SNORD46, SNORD48, SNORD49A, SNORD49B, SNORD52,
SNORD54, SNORD55, SNORD56B, SNORD58A, SNORD58B, SNORD74, SNORD75, SNORD76, SNORD77, SNRNP35, SNRPC, SNRPD1, SNX15, SNX17, SNX18, SNX22, SNX5, SOCS2, SOD3, SOHLH2, SON, SP100, SP140, SP2, SP3,
SP7, SP9, SPAG5, SPAG5-AS1, SPAG6, SPAG9, SPATA18, SPATA2, SPATA24, SPATA2L, SPATA4, SPATA6L, SPATS2, SPCS1, SPCS2, SPECC1, SPHK1, SPHK2, SPIB, SPINK4, SPN, SPNS1, SPOCK1, SPOP, SPRED2,
SPRY2, SPRYD4, SPTAN1, SPTLC1, SPTLC3, SPTY2D1, SQSTM1, SRD5A1, SREBF2, SREK1, SRF, SRGN, SRP9, SRRM3, SRRT, SRSF10, SRSF2, SRSF3, SRSF7, SSBP1, SSBP2, SSR1, SSR3, SSR4P1, ST13,
ST3GAL1, ST6GALNAC3, ST6GALNAC4, ST6GALNAC6, ST7-AS1, ST7L, ST8SIA4, STAB2, STAG1, STAM2, STAMBPL1, STAP1, STAR, STAT1, STAT2, STAT3, STAT6, STIM1, STIM2, STING1, STK11, STK17A, STK35, STK38L, STK40,
STRADB, STRN, STT3B, STX10, STX11, STX16, STX16-NPEPL1, STX18, STX3, STX4, STX6, STX7, STYXL1, SUB1, SUCLG2, SUDS3, SUGT1, SUPT16H, SUPT4H1, SUPT5H, SUPT7L, SUSD1, SV2A, SYCN, SYNCRIP,
SYNPO2L, SYNRG, SYT11, SYTL3, SYVN1, SZRD1, TAB1, TAB2, TAB3, TACSTD2, TADA1, TAF1A, TAF1C, TAF1D, TAF7, TAF9, TAOK3, TARS2, TAS2R13, TASL, TATDN3, TBC1D1, TBC1D14, TBC1D15, TBC1D22B,
TBC1D25, TBC1D30, TBC1D4, TBL1X, TBL1XR1, TBL2, TBL3, TBPL1, TBX2, TBX21, TBX3, TCEA1, TCF12, TCF3, TCP11L2, TCTA, TCTN1, TCTN3, TDP2, TDRD7, TEAD1, TEAD4, TEC, TECPR2, TEFM,
TENT4B, TERC, TERF2, TEX2, TEX22, TFAM, TFEC, TFIP11, TFRC, TGFB1, TGIF2, TGIF2-RAB5IF, TGOLN2, THBS2, THEM4, THG1L, THNSL1, THOC1, THOC6, THSD1P1, THUMPD1, TIAL1, TICAM2, TIGD6, TIMM29,
TIMM9, TIPARP, TIPARP-AS1, TLCD1, TLDC2, TLE1, TLE3, TLE4, TLN1, TLN2, TLR1, TLR10, TLR5, TLR6, TLR7, TM7SF3, TMBIM4, TMCO1, TMED1, TMED2, TMED7, TMED7-TICAM2, TMEM109, TMEM116, TMEM117,
TMEM123, TMEM127, TMEM131, TMEM131L, TMEM134, TMEM156, TMEM18, TMEM198B, TMEM205, TMEM208, TMEM217, TMEM222, TMEM230, TMEM242, TMEM243, TMEM245, TMEM259, TMEM277P, TMEM38A, TMEM39A, TMEM41A, TMEM41B, TMEM60, TMEM79, TMEM87A,
TMEM95, TMOD1, TMPO, TMSB10, TMSB4X, TMT1A, TMUB2, TNFAIP3, TNFAIP8, TNFRSF12A, TNFRSF13B, TNFRSF13C, TNFRSF17, TNFRSF19, TNFSF14, TNFSF9, TNIK, TNIP3, TNNI3, TNPO1, TNPO2, TNPO3, TNRC6A, TOB1, TOB2,
TOMM22, TOMM40, TOMM40L, TOMM70, TOP3B, TOR1A, TOR1AIP1, TOR3A, TOR4A, TOX4, TP63, TPD52, TPD52L2, TPI1P2, TPK1, TPM4, TPMT, TPP2, TPR, TPRKB, TPST2, TPTE2P6, TPTEP1, TRA2B, TRAF1,
TRAF3, TRAF4, TRAF6, TRAK2, TRAM1, TRAPPC2, TRAPPC3, TRAPPC4, TRAPPC6B, TRAPPC8, TREM1, TREML2, TRERF1, TRIAP1, TRIB1, TRIB2, TRIM11, TRIM13, TRIM25, TRIM33, TRIM38, TRIM41, TRIM52, TRIM59, TRIM8,
TRIO, TRIP12, TRIP4, TRIR, TRMT1, TRMT13, TRMT2A, TRNAU1AP, TRUB2, TSC22D1, TSC22D2, TSC22D4, TSEN54, TSFM, TSG101, TSGA10, TSLP, TSPAN1, TSPAN13, TSPAN33, TSPAN5, TSPOAP1, TSPYL1, TSR3, TSSC4,
TSTD2, TTC12, TTC13, TTC17, TTC21A, TTC31, TTC33, TTC41P, TTC9B, TTF2, TTI1, TTI2, TTL, TUBA1B, TUBA1C, TUBB1, TUBB4B, TUBGCP6, TUT1, TWSG1, TXLNB, TXLNG, TXNDC12, TXNDC17, TXNDC9,
TXNIP, TYROBP, U2SURP, UBA2, UBALD2, UBB, UBC, UBE2A, UBE2E1, UBE2F, UBE2F-SCLY, UBE2G1, UBE2M, UBE3D, UBE4B, UBFD1, UBQLN1, UBQLN4, UBR1, UBTD2, UBTF, UBXN11, UBXN2A, UCHL5, UCKL1,
UEVLD, UGCG, UHRF2, ULK3, UMODL1-AS1, UNK, UPF2, UQCC6, UROD, USP1, USP12, USP13, USP15, USP16, USP18, USP3, USP30, USP32, USP36, USP37, USP4, USP42, USP45, USP48, USP6NL,
USPL1, UTP3, UTP6, VAMP1, VASP, VAV1, VCF2, VEZT, VIM, VIPR1, VIRMA, VPS28, VPS29, VPS33A, VPS33B, VPS35L, VPS36, VPS37D, VPS45, VPS72, VRK2, VTRNA1-1, VTRNA1-2, VTRNA1-3, VWA8,
VWC2, VWDE, WASHC5, WASL, WBP4, WDFY1, WDPCP, WDR11, WDR43, WDR44, WDR47, WDR53, WDR5B, WDR64, WDR70, WDR74, WEE1, WHAMM, WNK1, WNK4, WNT1, WNT2B, WRNIP1, WSB1, WTAP,
WWOX, XBP1, XIRP1, XK, XPC, XPNPEP3, XPO6, XRN1, XRRA1, XTBD1, YAF2, YARS1, YIPF1, YIPF2, YJEFN3, YJU2, YLPM1, YPEL5, YTHDF2, YWHAH, YWHAH-AS1, YWHAQ, YWHAZ, ZBED5, ZBP1,
ZBTB1, ZBTB10, ZBTB17, ZBTB2, ZBTB20, ZBTB25, ZBTB37, ZBTB4, ZBTB40, ZBTB45, ZBTB6, ZC2HC1A, ZC3H10, ZC3H11A, ZC3H12C, ZC3H12D, ZC3H18, ZC3H4, ZC3H6, ZC3H7A, ZCCHC2, ZCCHC4, ZCCHC8, ZCWPW1, ZEB1,
ZEB1-AS1, ZEB2, ZEB2-AS1, ZER1, ZFAND5, ZFAND6, ZFAS1, ZFAT, ZFP36L1, ZFP36L2, ZFP62, ZFP69B, ZFP91, ZFP91-CNTF, ZFPL1, ZFTA, ZFX, ZFYVE26, ZGPAT, ZGRF1, ZMPSTE24, ZNF140, ZNF143, ZNF148, ZNF165,
ZNF217, ZNF236, ZNF24, ZNF251, ZNF267, ZNF275, ZNF292, ZNF296, ZNF3, ZNF318, ZNF335, ZNF341, ZNF350, ZNF367, ZNF382, ZNF384, ZNF391, ZNF394, ZNF397, ZNF410, ZNF429, ZNF436, ZNF436-AS1, ZNF446, ZNF451,
ZNF460, ZNF503, ZNF503-AS1, ZNF503-AS2, ZNF517, ZNF518A, ZNF518B, ZNF524, ZNF529, ZNF569, ZNF570, ZNF595, ZNF598, ZNF608, ZNF622, ZNF639, ZNF669, ZNF706, ZNF718, ZNF740, ZNF746, ZNF76, ZNF8, ZNF81, ZNF821,
ZNF827, ZNF85, ZNFX1, ZNHIT2, ZNRD2, ZNRF1, ZNRF2, ZPBP2, ZSCAN10, ZSCAN12, ZSCAN21, ZSWIM6
